# abnormal optokinetic reflex

Organism: Mus musculus
Source: Mouse Genome Informatics, Mammalian Phenotype annotations of single-gene genotypes

any anomaly in the nystagmus or deviation of the eyes in response to stimulation of the visual system by movement; normally, this reflex functions to stabilize a moving image on the retina

Genes whose perturbation gives this phenotype (3):
- Fzd4 (frizzled class receptor 4): Fzd4<tm1Nat>/Fzd4<tm1Nat> PMID:19837032
- Grid2 (glutamate receptor, ionotropic, delta 2): Grid2<tm1Mim>/Grid2<tm1Mim> PMID:15813941; Grid2<Lc>/Grid2<+> PMID:15813941
- Lrit1 (leucine-rich repeat, immunoglobulin-like and transmembrane domains 1): Lrit1<tm1b(EUCOMM)Hmgu>/Lrit1<tm1b(EUCOMM)Hmgu> PMID:29590623

Further genes annotated to more specific terms (6):
Cadps2, Ahr, Prdm13, Ercc1, Nrl, Frmd7

Identifier: MP:0009619
Synonyms: abnormal OKR
Parent terms: is a abnormal reflex
Child terms with annotated genes: abnormal horizontal optokinetic reflex (2); increased optokinetic reflex (1); decreased optokinetic reflex (5)
